Organism: Rattus norvegicus
Source: Gene Ontology annotations
Aspect: molecular function
Evidence codes: IBA biological aspect of ancestor; IEA electronic annotation; ISO sequence orthology; ISS sequence or structural similarity

Genes annotated directly (2):
- Degs1 (delta(4)-desaturase, sphingolipid 1): enables, ISS; IEA; ISO
- Rpe65 (retinoid isomerohydrolase RPE65): enables, IBA

GO term: retinol isomerase activity
Catalysis of the reaction: all-trans-retinol = 11-cis-retinol.
Identifier: GO:0050251
Synonyms: all-trans-retinol 11-cis-trans-isomerase activity; all-trans-retinol isomerase activity
Parent terms: is a cis-trans isomerase activity
